Organism: Mus musculus (genes given as human orthologs)
Source: Harmonizome dataset MPO Gene-Phenotype Associations
Set type: phenotype
Association: gene-phenotype associations from phenotyping studies of knockout mice
Measurement: association by various assays depending on phenotype

Genes (10):
XDH, APRT, AGXT, ALMS1, CLTRN, SLC7A9, SLC3A1, UOX, UMOD, SPP1

Gene list: crystalluria
excretion of crystalline material in the urine (Mammalian Phenotype Ontology, MP_0009645)
Link: http://www.informatics.jax.org/searches/Phat.cgi?id=MP:0009645
